# osteoarthritis

Organism: Homo sapiens
Source: Alliance of Genome Resources disease annotations
Evidence codes: IAGP association of genotype and phenotype; IDA direct assay; IEA electronic annotation; IEP expression pattern; IMP mutant phenotype

An arthritis that has material basis in worn out cartilage located in joint.

Associated genes (145):
- CCR4 (C-C motif chemokine receptor 4): marker, IEP PMID:19942450
- BMP7 (bone morphogenetic protein 7): implicated via orthology, IEA based on Bmp7 (Mmu)
- BMPR1A (bone morphogenetic protein receptor type 1A): implicated via orthology, IEA based on Bmpr1a (Mmu)
- CASP7 (caspase 7): marker via orthology, IEA based on Casp7 (Rno)
- SLC26A2 (solute carrier family 26 member 2): implicated, IAGP PMID:11558903
- ERN1 (endoplasmic reticulum to nucleus signaling 1): marker via orthology, IEA based on Ern1 (Rno)
- EPAS1 (endothelial PAS domain protein 1): marker, IEP PMID:20495569; IEP PMID:12823854 | implicated, IAGP PMID:20495570
- MMP9 (matrix metallopeptidase 9): marker, IEP PMID:15194590
- HMGB2 (high mobility group box 2): marker, IEP PMID:19139395
- IGF1 (insulin like growth factor 1): marker, IEP PMID:2290165; IEP PMID:20633672; IEP PMID:8461919 | marker via orthology, IEA based on Igf1 (Rno)
- NGF (nerve growth factor): implicated via orthology, IEA based on Ngf (Rno)
- COL2A1 (collagen type II alpha 1 chain): implicated via orthology, IEA based on Col2a1 (Rno) | implicated, IAGP PMID:16755660; IAGP
- MMP2 (matrix metallopeptidase 2): marker, IEP PMID:15194590
- EEF1A1P5 (eukaryotic translation elongation factor 1 alpha 1 pseudogene 5): marker via orthology, IEA based on Eef1a1 (Rno)
- IL1A (interleukin 1 alpha): marker, IEP PMID:9497936; IEP PMID:9034998 | marker via orthology, IEA based on Il1a (Rno)
- ANXA2 (annexin A2): marker, IEP PMID:10903884
- TRPV4 (transient receptor potential cation channel subfamily V member 4): implicated, IAGP
- ERRFI1 (ERBB receptor feedback inhibitor 1): implicated via orthology, IEA based on Errfi1 (Mmu)
- LRPAP1 (LDL receptor related protein associated protein 1): marker via orthology, IEA based on Lrpap1 (Rno)
- CASP9 (caspase 9): marker via orthology, IEA based on Casp9 (Rno)
- IL2 (interleukin 2): marker, IEP PMID:22035391
- EIF2AK3 (eukaryotic translation initiation factor 2 alpha kinase 3): marker via orthology, IEA based on Eif2ak3 (Rno)
- EFEMP2 (EGF-like fibulin extracellular matrix protein 2): marker via orthology, IEA based on Efemp2 (Rno)
- B2M (beta-2-microglobulin): marker, IEP PMID:18795399
- BAD (BCL2 associated agonist of cell death): marker, IEP PMID:19217321
- ACAN (aggrecan): implicated, IAGP | marker via orthology, IEA based on Acan (Rno)
- MAP1LC3A (microtubule associated protein 1 light chain 3 alpha): marker via orthology, IEA based on Map1lc3a (Rno)
- EEF1A1 (eukaryotic translation elongation factor 1 alpha 1): marker via orthology, IEA based on Eef1a1 (Rno)
- LEPR (leptin receptor): implicated, IAGP PMID:23575542 | marker, IEP PMID:23575542
- BGLAP (bone gamma-carboxyglutamate protein): implicated via orthology, IEA based on Bglap (Rno) | marker, IEP PMID:22294259 | implicated, IDA PMID:20157712
- LPAR1 (lysophosphatidic acid receptor 1): implicated, IAGP PMID:18325907
- PECAM1 (platelet and endothelial cell adhesion molecule 1): marker via orthology, IEA based on Pecam1 (Rno)
- TNFSF10 (TNF superfamily member 10): marker via orthology, IEA based on Tnfsf10 (Rno)
- MMP3 (matrix metallopeptidase 3): implicated via orthology, IEA based on Mmp3 (Rno) | implicated, IDA PMID:16128596 | marker, IEP PMID:15194590
- BMP2 (bone morphogenetic protein 2): implicated, IAGP PMID:15334463
- CHIT1 (chitinase 1): marker via orthology, IEA based on Chit1 (Rno)
- DDR2 (discoidin domain receptor tyrosine kinase 2): marker via orthology, IEA based on Ddr2 (Rno) | implicated, IDA PMID:24938620
- ADAMTS14 (ADAM metallopeptidase with thrombospondin type 1 motif 14): implicated, IAGP PMID:18790654
- HSPA5 (heat shock protein family A (Hsp70) member 5): marker via orthology, IEA based on Hspa5 (Rno)
- PENK (proenkephalin): marker via orthology, IEA based on Penk (Rno)
- EFEMP1 (EGF-like fibulin extracellular matrix protein 1): marker, IEP PMID:22275171 | implicated via orthology, IEA based on efemp1 (Dre)
- ATP7A (ATPase copper transporting alpha): implicated via orthology, IEA based on Atp7a (Mmu)
- CD36 (CD36 molecule (CD36 blood group)): marker, IEP PMID:21765106 | implicated, IAGP PMID:15334463 | marker via orthology, IEA based on Cd36 (Rno)
- HSPA1A (heat shock protein family A (Hsp70) member 1A): implicated via orthology, IEA based on Hspa1b (Rno)
- COL1A1 (collagen type I alpha 1 chain): marker, IEP PMID:17187661 | implicated, IAGP PMID:15880349 | marker via orthology, IEA based on Col1a1 (Rno)
- GHR (growth hormone receptor): implicated, IAGP PMID:23740230; IAGP PMID:19864451
- HBP1 (HMG-box transcription factor 1): marker, IEP PMID:22586168
- CASP12 (caspase 12 (gene/pseudogene)): marker via orthology, IEA based on Casp12 (Rno)
- CASP8 (caspase 8): marker via orthology, IEA based on Casp8 (Rno)
- MIR34A (microRNA 34a): implicated via orthology, IEA based on Mir34a (Rno) | marker, IEP PMID:30048987
- TNFRSF10B (TNF receptor superfamily member 10b): marker via orthology, IEA based on Tnfrsf10b (Rno)
- IFNA1 (interferon alpha 1): marker via orthology, IEA based on Ifna1 (Rno)
- LEP (leptin): marker, IEP PMID:23575542; IEP PMID:14613274
- NAPEPLD (N-acyl phosphatidylethanolamine phospholipase D): marker via orthology, IEA based on Napepld (Rno)
- INS (insulin): marker, IEP PMID:2290165
- MMP1 (matrix metallopeptidase 1): marker via orthology, IEA based on Mmp1 (Rno) | marker, IEP PMID:9972954
- MMP13 (matrix metallopeptidase 13): marker via orthology, IEA based on Mmp13 (Rno) | implicated, IMP PMID:11134178; IDA PMID:16128596
- RPS6 (ribosomal protein S6): marker via orthology, IEA based on Rps6 (Rno)
- HFE (homeostatic iron regulator): implicated, IAGP PMID:30651232
- PTGER2 (prostaglandin E receptor 2): implicated via orthology, IEA based on Ptger2 (Rno)
- CHI3L1 (chitinase 3 like 1): marker via orthology, IEA based on Chi3l1 (Rno)
- FAS (Fas cell surface death receptor): marker via orthology, IEA based on Fas (Rno)
- FCGR2A (Fc gamma receptor IIa): implicated, IDA PMID:8254199
- CASP3 (caspase 3): marker via orthology, IEA based on Casp3 (Rno)
- MMP8 (matrix metallopeptidase 8): marker, IEP PMID:15194590
- MYL3 (myosin light chain 3): implicated via orthology, IEA based on Myl3 (Mmu)
- IGFBP3 (insulin like growth factor binding protein 3): marker, IEP PMID:18775662
- CTNNB1 (catenin beta 1): marker via orthology, IEA based on Ctnnb1 (Rno)
- ATF6 (activating transcription factor 6): marker via orthology, IEA based on Atf6 (Rno)
- BCL2 (BCL2 apoptosis regulator): marker via orthology, IEA based on Bcl2 (Rno) | marker, IEP PMID:16864079; IEP PMID:19217321
- IL4R (interleukin 4 receptor): marker, IEP PMID:16647277 | implicated, IAGP PMID:14745651
- TNFRSF11B (TNF receptor superfamily member 11b): implicated, IAGP PMID:15334463
- HMGB1 (high mobility group box 1): marker, IEP PMID:21968272; IEP PMID:19139395
- HSP90AA1 (heat shock protein 90 alpha family class A member 1): marker, IEP PMID:16139532
- GDF5 (growth differentiation factor 5): implicated via orthology, IEA based on Gdf5 (Mmu) | implicated, IAGP
- TGFBR1 (transforming growth factor beta receptor 1): implicated via orthology, IEA based on Tgfbr1 (Mmu)
- DKK1 (dickkopf Wnt signaling pathway inhibitor 1): implicated via orthology, IEA based on Dkk1 (Rno)
- CAV1 (caveolin 1): marker via orthology, IEA based on Cav1 (Rno)
- FRZB (frizzled related protein): implicated, IAGP
- GSR (glutathione-disulfide reductase): marker, IEP PMID:16289733
- IL5 (interleukin 5): marker, IEP PMID:22035391
- IGF2 (insulin like growth factor 2): marker, IEP PMID:22527881
- CASP6 (caspase 6): marker via orthology, IEA based on Casp6 (Rno)
- IL1B (interleukin 1 beta): marker via orthology, IEA based on Il1b (Rno)
- CCL22 (C-C motif chemokine ligand 22): marker, IEP PMID:19942450
- ESR2 (estrogen receptor 2): implicated, IAGP PMID:19884274; IAGP PMID:16098017
- NCAM1 (neural cell adhesion molecule 1): marker via orthology, IEA based on Ncam1 (Rno)
- FLT1 (fms related receptor tyrosine kinase 1): implicated, IDA PMID:23041435 | marker, IEP PMID:15781004
- TNFRSF10C (TNF receptor superfamily member 10c): marker via orthology, IEA based on Tnfrsf10b (Rno)
- NFATC1 (nuclear factor of activated T cells 1): marker via orthology, IEA based on Nfatc1 (Rno)
- MAP1LC3B (microtubule associated protein 1 light chain 3 beta): marker via orthology, IEA based on Map1lc3b (Rno)
- MAPK3 (mitogen-activated protein kinase 3): marker via orthology, IEA based on Mapk3 (Rno)
- FN1 (fibronectin 1): marker, IEP PMID:8646429
- ULK1 (unc-51 like autophagy activating kinase 1): marker via orthology, IEA based on Ulk1 (Rno)
- IHH (Indian hedgehog signaling molecule): marker via orthology, IEA based on Ihh (Rno) | marker, IEP PMID:24786088
- ANXA5 (annexin A5): marker, IEP PMID:10903884
- BAX (BCL2 associated X, apoptosis regulator): marker, IEP PMID:16864079; IEP PMID:19217321 | marker via orthology, IEA based on Bax (Rno)
- LRP5 (LDL receptor related protein 5): implicated, IAGP PMID:17202888
- CILP (cartilage intermediate layer protein): implicated, IAGP PMID:15334463
- BMP4 (bone morphogenetic protein 4): implicated, IDA PMID:19404941
- BECN1 (beclin 1): marker, IEP PMID:20187128 | marker via orthology, IEA based on Becn1 (Rno)
- COL10A1 (collagen type X alpha 1 chain): marker via orthology, IEA based on Col10a1 (Rno)
- JAG1 (jagged canonical Notch ligand 1): marker, IEP PMID:18354251
- MATN3 (matrilin 3): implicated via orthology, IEA based on Matn3 (Mmu) | implicated, IAGP
- AR (androgen receptor): implicated, IAGP PMID:16098017
- COL11A1 (collagen type XI alpha 1 chain): implicated via orthology, IEA based on Col11a1 (Mmu)
- ENPP1 (ectonucleotide pyrophosphatase/phosphodiesterase 1): implicated via orthology, IEA based on Enpp1 (Mmu)
- TENT5A (terminal nucleotidyltransferase 5A): implicated, IAGP PMID:25231575
- ADAM12 (ADAM metallopeptidase domain 12): implicated, IAGP PMID:15334463
- COL9A1 (collagen type IX alpha 1 chain): implicated via orthology, IEA based on Col9a1 (Mmu)
- TNFRSF10D (TNF receptor superfamily member 10d): marker via orthology, IEA based on Tnfrsf10b (Rno)
- POMC (proopiomelanocortin): implicated, IMP PMID:21378032
- PTGS2 (prostaglandin-endoperoxide synthase 2): implicated, IAGP PMID:15334463 | marker via orthology, IEA based on Ptgs2 (Rno)
- ASPN (asporin): marker, IEP PMID:15640800 | implicated, IAGP PMID:15640800; IAGP
- NCOR2 (nuclear receptor corepressor 2): implicated, IAGP PMID:15334463
- ERG (ETS transcription factor ERG): implicated via orthology, IEA based on Erg (Mmu)
- DLL4 (delta like canonical Notch ligand 4): marker via orthology, IEA based on Dll4 (Rno)
- TRPV1 (transient receptor potential cation channel subfamily V member 1): implicated via orthology, IEA based on Trpv1 (Rno)
- EGR1 (early growth response 1): marker, IEP PMID:10806043
- FGFR1 (fibroblast growth factor receptor 1): implicated, IDA PMID:22393163
- AGER (advanced glycosylation end-product specific receptor): marker via orthology, IEA based on Ager (Rno)
- BAG6 (BAG cochaperone 6): implicated, IAGP PMID:25231575
- TGFA (transforming growth factor alpha): marker via orthology, IEA based on Tgfa (Rno) | marker, IEP PMID:17968906
- PTGES (prostaglandin E synthase): marker via orthology, IEA based on Ptges (Rno)
- F2 (coagulation factor II, thrombin): implicated, IDA PMID:21041276
- MAP1LC3B2 (microtubule associated protein 1 light chain 3 beta 2): marker via orthology, IEA based on Map1lc3b (Rno)
- SMAD3 (SMAD family member 3): implicated via orthology, IEA based on Smad3 (Mmu)
- CDKN2A (cyclin dependent kinase inhibitor 2A): marker via orthology, IEA based on Cdkn2a (Rno)
- PIK3R1 (phosphoinositide-3-kinase regulatory subunit 1): marker, IEP PMID:31472145
- CLEC3B (C-type lectin domain family 3 member B): implicated, IAGP PMID:15334463
- IL4 (interleukin 4): implicated via orthology, IEA based on Il4 (Rno) | implicated, IAGP PMID:24406619
- SERPINA1 (serpin family A member 1): marker, IEP PMID:20434574 | marker via orthology, IEA based on Serpina1 (Rno)
- DDIT3 (DNA damage inducible transcript 3): marker via orthology, IEA based on Ddit3 (Rno)
- GH1 (growth hormone 1): marker, IEP PMID:7152485
- IGF1R (insulin like growth factor 1 receptor): marker, IEP PMID:8948288; IEP PMID:8609369
- ESR1 (estrogen receptor 1): implicated, IAGP PMID:19884274; IAGP PMID:20417295; IAGP PMID:15380041; 4 more
- DGAT2 (diacylglycerol O-acyltransferase 2): marker, IEP PMID:21765106
- CYP19A1 (cytochrome P450 family 19 subfamily A member 1): implicated, IAGP PMID:20417295
- ADAMTS5 (ADAM metallopeptidase with thrombospondin type 1 motif 5): marker via orthology, IEA based on Adamts5 (Rno) | marker, IEP PMID:11801682 | implicated, IAGP PMID:22961118
- KL (klotho): implicated, IAGP PMID:18465812
- MALAT1 (metastasis associated lung adenocarcinoma transcript 1): marker, IEP PMID:31472145
- TNFRSF10A (TNF receptor superfamily member 10a): marker via orthology, IEA based on Tnfrsf10b (Rno)
- MIR146A (microRNA 146a): marker, IEP PMID:31472145
- HIF1A (hypoxia inducible factor 1 subunit alpha): marker, IEP PMID:12823854
- EPO (erythropoietin): implicated, IDA PMID:25422652

Shown not to apply (8):
- ADAMTS5 : not implicated, IAGP PMID:18240210
- IL4 : not implicated, IAGP PMID:20219689
- ESR2 : not implicated, IAGP PMID:19884274
- IL4R : not implicated, IAGP PMID:19036616; IAGP PMID:20219689
- ESR1 : not implicated, IAGP PMID:19884274
- COL1A1 : not implicated, IAGP PMID:10743824; IAGP PMID:9811048
- ASPN : not implicated, IAGP PMID:16542493
- EPAS1 : not implicated, IAGP PMID:22247019

Identifier: DOID:8398
Synonyms: degenerative arthritides; Degenerative Arthritis; degenerative joint disease; DIPOA; GOA1; hypertrophic arthritis
Parent terms: is a rheumatic disease; is a arthritis; is a Diseases of the Aged
